Gene list: Autosomal Recessive Parkinsonism
Species: Homo sapiens
Database: Harmonizome dataset DisGeNET Gene-Disease Associations
Link: https://www.disgenet.org/browser/0/1/0/C0752100
Set type: disease
Association: gene-disease associations curated from genetic association studies
Measurement: genetic association by data aggregation from genome-wide association and other genetic association studies

Genes (33):
PRKN, PARK7, DRD2, SYNJ1, GDNF, KARS1, ATP1A3, LRRK2, PRKCD, DCTN1, GSR, HTRA2, SLC30A10, SLC18A2, POLG, UBE2K, TH, ALDH1A1, MAPT, NGF, ATP13A2, GBA1, PINK1, PNOC, ALDH1A2,
DDC, PRL, PDYN, PTEN, PARP1, VPS13C, SNCA, PRKRA
